Organism: Homo sapiens
Source: DGIdb

Targets (23):
- SYK (spleen associated tyrosine kinase): inhibitor; GuideToPharmacology
- VHL (von Hippel-Lindau tumor suppressor): JAX-CKB
- PIK3CB (phosphatidylinositol-4,5-bisphosphate 3-kinase catalytic subunit beta): inhibitor; ChEMBL, GuideToPharmacology, MyCancerGenome
- PIK3R2 (phosphoinositide-3-kinase regulatory subunit 2): inhibitor; ChEMBL, MyCancerGenome
- MAP3K9 (mitogen-activated protein kinase kinase kinase 9): inhibitor; GuideToPharmacology
- PIK3R3 (phosphoinositide-3-kinase regulatory subunit 3): inhibitor; ChEMBL, MyCancerGenome
- PIK3C2B (phosphatidylinositol-4-phosphate 3-kinase catalytic subunit type 2 beta): inhibitor; MyCancerGenome
- PIK3CD (phosphatidylinositol-4,5-bisphosphate 3-kinase catalytic subunit delta): inhibitor; ChEMBL, GuideToPharmacology, MyCancerGenome
- PIK3CA (phosphatidylinositol-4,5-bisphosphate 3-kinase catalytic subunit alpha): inhibitor; ChEMBL, GuideToPharmacology, JAX-CKB, MyCancerGenome
- MTOR (mechanistic target of rapamycin kinase): inhibitor; ChEMBL, GuideToPharmacology, MyCancerGenome
- PBRM1 (polybromo 1): JAX-CKB
- PIK3C2A (phosphatidylinositol-4-phosphate 3-kinase catalytic subunit type 2 alpha): inhibitor; MyCancerGenome
- PIK3R6 (phosphoinositide-3-kinase regulatory subunit 6): inhibitor; MyCancerGenome
- FGR (FGR proto-oncogene, Src family tyrosine kinase): inhibitor; GuideToPharmacology
- PIK3C3 (phosphatidylinositol 3-kinase catalytic subunit type 3): inhibitor; MyCancerGenome
- BAP1 (BRCA1 associated deubiquitinase 1): CIViC
- PIK3CG (phosphatidylinositol-4,5-bisphosphate 3-kinase catalytic subunit gamma): inhibitor; ChEMBL, GuideToPharmacology, MyCancerGenome
- PIK3R5 (phosphoinositide-3-kinase regulatory subunit 5): inhibitor; ChEMBL, MyCancerGenome
- BARD1 (BRCA1 associated RING domain 1): CIViC
- PTEN (phosphatase and tensin homolog): JAX-CKB
- PIK3R1 (phosphoinositide-3-kinase regulatory subunit 1): inhibitor; ChEMBL, MyCancerGenome
- PIK3C2G (phosphatidylinositol-4-phosphate 3-kinase catalytic subunit type 2 gamma): inhibitor; MyCancerGenome
- PIK3R4 (phosphoinositide-3-kinase regulatory subunit 4): inhibitor; MyCancerGenome

Compound: APITOLISIB
